Organism: Homo sapiens
Source: GTRD 20.06
Method: at least one ChIP-seq meta-cluster of the factor in the promoter, -1000 to +100 bp from the transcription start site

Bound genes (575):
ABCA7, ABCG4, ABHD6, ABTB1, AC004257.1, AC004477.2, AC005256.1, AC005329.3, AC005379.1, AC005479.2, AC005606.2, AC005871.1, AC008555.3, AC008572.1, AC008667.1, AC010319.3, AC011498.6, AC012291.2, AC012560.1, AC019254.2, AC022146.2, AC024075.3, AC027688.1, AC097639.1, AC103691.2,
AC104237.1, AC115099.1, AC115522.1, AC120024.1, AC135012.2, AC137936.1, AC147067.2, ACOT8, ACOX3, ACTMAP, ACTRT2, ADAMTSL5, ADAP2, ADAT3, ADCY7, ADGRG1, AIFM3, AKNA, AKT2, AL008638.6, AL049833.1, AL109976.1, AL139246.5, AL163974.1, AL357936.1,
AL450267.1, AL512306.3, AL663074.1, ALDH3B1, ALK, ALOX5, ALPL, AMBP, ANKRD18B, ANKRD19P, ANKRD54, ANKS1B, ANPEP, AP2S1, APRT, ARHGAP4, ARHGAP45, ARHGEF16, ARHGEF19, ARIH2, ARL2BPP10, ASPHD2, ATG4D, ATIC, ATOSA,
ATP2C2, ATP6V0E2, ATP8B4, ATPAF1, AURKA, B4GALT1-AS1, BBIP1, BCAR3, BCAS4, BEAN1, BEAN1-AS1, BEGAIN, BHLHE22-AS1, BMP7, BRCA2, BTBD2, BTG2, BTG2-DT, C1QTNF1, C1QTNF8, C2orf72, CACTIN, CAMKK1, CATSPERG, CCDC117,
CCDC12, CCDC136, CCDC33-AS1, CCDC42, CCDC71, CCDC78, CD7, CD81, CDIPT, CDIPTOSP, CELA3B, CENPU, CERKL, CERS4, CES5A, CFAP73, CIC, CIT, CIZ1, CKM, CMTM8, CNGB1, COG5, COL6A3, CRK,
CROCC, CSF2RB, CSK, CSRNP1, CSTF1, CTIF, CTSD, CTSW, CUX1, CXXC5, CYP4F22, DACT3, DACT3-AS1, DDX11, DENND3, DENND3-AS1, DEPDC4, DNAH2, DOCK7, DOCK7-DT, DOK4, DPF1, DPP7, DRAM1, DUSP10,
DVL3, ECE1, ECH1, ECHDC2, EEFSEC, EEPD1, ELK3, ELOVL6, EMID1, EML1, ENSG00000178082, ENSG00000180071, ENSG00000201384, ENSG00000204055, ENSG00000204860, ENSG00000205312, ENSG00000213904, ENSG00000223403, ENSG00000224367, ENSG00000225675, ENSG00000226435, ENSG00000229086, ENSG00000230021, ENSG00000230526, ENSG00000237555,
ENSG00000238164, ENSG00000240562, ENSG00000248986, ENSG00000249406, ENSG00000250986, ENSG00000255239, ENSG00000256591, ENSG00000258959, ENSG00000260729, ENSG00000263963, ENSG00000267059, ENSG00000267422, ENSG00000269037, ENSG00000275725, ENSG00000276771, ENSG00000277718, ENSG00000279181, ENSG00000279933, ENSG00000280156, ENSG00000280354, ENSG00000280359, ENSG00000283229, EPN3, EPS8L1, ERCC1,
ESAM, ESPN, ETV4, EYA2, FADS1, FBLN2, FBN3, FBXL19, FBXO17, FBXO2, FBXW2, FCHO1, FERMT3, FGF21, FIBCD1, FKBP8, FOXN4, FSCN1, FUT1, GABBR2, GALNT6, GAMT, GBX2, GCC2, GCNT3,
GFER, GGA1, GHRHR, GLIPR2, GMFG, GORASP1, GPR137, GRAP2, GRB7, GTF2H4, GTPBP3, HAGHL, HBA1, HBS1L, HDAC1, HEXA, HEXA-AS1, HGFAC, HID1, HIPK1, HIPK1-AS1, HJV, HLA-DPB1, HNRNPU, HOTAIRM1,
HPS3, HSD11B1L, HSPA12A, HSPB7, IDH3G, IFI27, IFITM9P, IGFBP6, IL9RP6, ING1, IQCE, ITIH1, ITIH4-AS1, ITK, KCNH3, KCNQ2, KIAA0930, KISS1, KISS1R, KLC3, KLF11, KLHL17, KLK8, KRT14, KRT42P,
KRTAP13-4, KRTDAP, KXD1, LAD1, LASP1, LCTL, LDLRAP1, LINC00051, LINC00620, LINC00856, LINC00906, LINC00951, LINC01012, LINC01234, LINC01503, LINC02517, LINC02560, LINC03046, LOC101927131, LOC101928093, LOC105375070, LOC105376892, LOC112268198, LOC124900275, LOC124901405,
LOC124903398, LOC124903667, LOC124906189, LOC389602, LONP1, LOXL1, LRP8, LRRC25, LRRC34, LRRC45, LST1, LZTS3, MAN1C1, MAP1S, MAP3K10, MAP3K11, MAPK11, MAST3, MCFD2, MDFI, MDGA1, MDS2, MED7, MELTF, MFGE8,
MFNG, MICAL2, MIR1249, MIR3619, MIR379, MIR4311, MIR4425, MIR6745, MIR6753, MLXIPL, MMP2, MRI1, MT-ND4, MTCO3P12, MTHFSD, MTND5P11, MTX1, MVB12A, MYO15B, MYO18B, MYO7A, NAPG, NBEAL2, NCF4, NDRG1,
NDUFB10, NEK6, NEK7, NELFA, NELFB, NES, NEURL1, NICOL1, NIPAL4, NKAIN4, NKPD1, NMRK2, NOSIP, NPR3, NPVF, NR4A1, NR5A1, NUCB1, NUDT14, ODF2-AS1, OLFM1, OSM, OVOL2, P2RY1, PABIR1,
PACSIN1, PACSIN3, PAK4, PALM, PBLD, PC, PCSK4, PDGFRB, PDXK, PELI3, PEPD, PFKL, PGLS, PIANP, PIDD1, PIH1D1, PIK3R2, PIM3, PITPNA, PKMYT1, PLA2G6, PLCD3, PLD3, PLEKHA6, PLEKHA7,
PLIN4, PLOD2, PLXND1, PNLIPRP1, POLM, POLR2F, POLR2F-AS1, POU6F1, PPARGC1B, PPP2R2C, PRKCSH, PRKD2, PRMT1, PROSER2, PRR14, PRR22, PRR5, PRSS27, PRUNE1, PSMF1, PTK6, PTPRS, RAC1, RAI1, RASAL1,
RASL10A, RASL12, RBM42, RBX1, RDH13, REEP6, RFXANK, RGS14, RHBDF1, RHBDL1, RHCE, RHOBTB2, RHOF, RIPOR1, RN7SL665P, RNASEL, RNU2-19P, RNU5A-1, RNU6-1241P, RNU6-560P, RNU6ATAC18P, RNU7-124P, RPA1, RPA2, RPL5,
RPL7AP12, S100A9, SACK1G, SAMD11, SARS2, SAXO5, SCAMP4, SCFD1, SEMA4A, SEMA4F, SEPTIN2, SEPTIN9, SF3A2, SFTPC, SGCA, SH2B3, SH2D3A, SH2D5, SHKBP1, SHOC2, SIN3A, SIRT6, SLC11A2, SLC23A1, SLC25A20,
SLC2A1, SLC30A3, SLC38A10, SLC44A4, SLC4A11, SLC8A2, SLC8B1, SMAD3, SMARCC2, SMASR, SMCO4, SMUG1P1, SMYD4, SNX29, SPAG1, SPATA20, SPDEF, SPINT2, SPOCD1, SPSB1, SPTBN4, SRC, SREBF1, SRPK2, SSPOP,
SSUH2, STAB2, STARD10, STH, STK10, STPG3, STPG3-AS1, SUPT5H, SYNGR2, SYNGR3, SYTL1, TAF4B, TAOK1, TBX21, TCF3, TEDC1, TEFM, TEX38, TFCP2L1, TGFBR3L, THBS3, TIMM44, TMC6, TMC8, TMEM125,
TMEM132A, TMEM200B, TMEM259, TMEM273, TMEM44, TMEM59L, TMOD3, TMPRSS9, TNFRSF13B, TNFRSF18, TOB1-AS1, TOGARAM2, TPM4, TPRA1, TRAF2, TRAK1, TRAPPC9, TRIM62, TRMT1, TRPV1, TRPV3, TSC2, TSPAN31, TSPEAR-AS1, TTC39A,
TTC41P, UBXN6, ULK3, UNC119, UNC13A, UQCR11, VARS2, VGLL4, VIPR1, VSIG10L, WDR36, YIF1B, YIPF6, Y_RNA, ZAR1L, ZFYVE28, ZMAT2, ZNF221, ZNF226, ZNF514, ZNF573, ZNF746, ZNRF3-AS1, ZSCAN25, ZSWIM3

Factor: ZNF436 (zinc finger protein 436)
